Organism: Homo sapiens
Source: Enrichr library Rummagene signatures
Set type: gene sets mined from supplementary tables of open-access papers
Resource: https://rummagene.com/

Labelled up (552):
FCN1, FPR3, DOCK2, INPP4B, DEFA5, NFATC2, BTK, LIPN, OSM, NAIP, B3GNT8, CASP5, LAT2, HCAR2, NLRP12, SIGLEC6, IL10RA, CD37, PLAU, CELF2, NCF4, MRC1, BHLHE41, WAS, SYNE3,
EPB41L3, BATF3, CD33, SIRPG, CERKL, CRNN, FPR2, AQP9, NOTCH1, LFNG, NLRC4, CD52, ADAP2, MX2, GCNT2, CEACAM4, TIPE2, FYB1, GPR183, CD244, SOCS3, ICAM1, CABP4, CYTIP, DKK1,
HLA-DRA, SERPINA1, ASB2, PTPRC, CSF2RA, VMO1, IL1R1, EVI2B, MS4A7, CCDC88B, ARRB2, NPL, ADAM28, IL6R, RGCC, PTGDR2, CAPG, IRAG2, CCL3L1, LRRC25, SLC16A6, LY96, KYNU, SEMA4A, S100A9,
FCN2, NFAM1, WIPF1, RNASE3, LAIR2, BATF, CLEC12A, SH3TC1, CTSS, LCP1, LILRB1, HAVCR2, SPI1, ST18, DUSP2, PLAC8, ANXA1, FAM241A, COTL1, IER3, SPNS3, ARL4C, PLEK, CORO1A, PLEKHN1,
CD163, KLHDC7B, ADTRP, PLCB2, PPBP, LITAF, MFNG, SLAMF9, COLEC12, CSF3R, TLR8, CXCL3, SMIM33, PIK3R5, GLIPR1, IL18R1, CACNA1H, CD72, FOLR3, CD14, CCR5, CCN1, IL6, C5AR1, HBEGF,
CYBA, GPR84, CCL3L3, PTGER4, CD300C, TNFRSF4, NCF1C, CD40, APOBR, CD84, SNX20, INPP5D, SERPINB2, MATK, FGR, ARHGAP30, GAPT, CRIP1, IL18, ADCY4, CCL4L2, MYCLP1, CASP1, RASGRP4, ARHGAP27,
ZC3H12D, CR1L, GNGT2, RUBCNL, TNFRSF11A, VAV1, ADRB2, TNFRSF1B, FOLR2, ITGAM, GNA15, MYB, GPR42, ITGAX, TNFSF11, FERMT3, S100A4, NNMT, CD300LF, S1PR1, SQOR, LGALS3, CATSPER1, LTA, BCL11B,
TYMP, IL1R2, CD1D, PARVG, ASCL2, MPEG1, NTRK1, STEAP4, MLKL, MS4A6E, EMP1, FGD2, CARD9, SYK, ARL11, CD4, LAPTM5, DOCK11, LY75, CMTM2, ARHGAP9, TRIM54, PRAM1, GPR141, NCKAP1L,
IPCEF1, LYVE1, FCGR2A, TNF, CYTH4, GIMAP6, VAMP8, LCE3E, TMEM52B, CTSH, RGS1, ABI3, ENG, TBXAS1, PROK2, LILRA2, MBP, CD53, CD44, ORM2, GPSM3, IL18RAP, PRKCB, LY86, ADGRD1,
RIPK3, CD24, SIRPB1, HLA-DMA, PTPN22, NLRP3, SPINK7, ANKRD44, HIVEP3, MS4A14, IL10, LPAR1, PECAM1, DENND3, LILRA1, KCNH2, PKIB, SLCO2B1, GBP5, WNT7A, HCAR3, RNASE2, LTB4R, FXYD5, HOXB2,
CCL18, PDE2A, SIGLEC11, CXCR4, OTULINL, ORM1, AIF1, LINGO3, NCF1B, FFAR3, MAFB, ADCY7, KRT6B, JAML, HLA-DQA1, CEBPA, VSIG4, ETS2, TGFBI, MTSS1, CRYBG1, TNIP3, GGTA1, RHCG, PYHIN1,
RASSF2, CBFA2T3, LPCAT2, ARHGAP25, UBASH3B, SAMSN1, L1CAM, SMIM35, PGF, NINJ2, LILRB5, CYBB, ST14, RTN4RL1, TSKS, ERMN, IL36R, GMFG, LY75-CD302, SRGN, SASH3, ROPN1L, SLC35F3, MYCL, PLD4,
CDH13, CRLF2, IL1RN, IFI30, TGFBR2, CSF2RB, TLR2, DAPP1, ADORA3, BLNK, ARC, P2RY6, SLAMF8, FPR1, FMNL1, DLGAP3, ADGRE1, FLT3, ADAMTS1, MNDA, MARCO, ICOSLG, SIDT1, HK3, GPR65,
EVI2A, LILRA5, CCN2, APBB1IP, ST8SIA4, TNFRSF8, FGL2, ADA, EPHB1, CYP2S1, TNFSF8, TNFSF13B, CR1, TYROBP, LYZ, MEPE, RNF125, CCRL2, CD300A, ACVRL1, RORC, LMO2, PTGFR, PEAR1, CYSLTR1,
ASGR2, TLR7, CCR6, TMEM154, SP140L, IL18BP, FCGR2C, SCARF1, S100A8, MGAM, SP140, MS4A15, GIMAP8, WNT1, MCEMP1, RIN3, DEF6, WDFY4, SLC38A8, DPEP2, CD48, AOAH, PTGS1, MS4A4A, FCER1A,
MS4A4E, TKTL1, CDA, DUSP4, MILR1, NRROS, GPBAR1, FSTL4, CCL2, PILRB, HLA-DOB, ABCC9, SPN, CASP4, SLC9A9, LILRA6, VSIR, DOK2, PADI2, EBI3, PTPRO, CD200R1, P2RY14, FCGR3A, LILRA3,
CCL22, SIGLEC10, ACP5, RAMP1, EGR2, IL1B, ENTPD1, RCSD1, TREM2, CLEC4F, CD93, UPK3A, VDR, PNMT, BCL2A1, CD86, UBALD2, TAMALIN, CLEC5A, ATP10A, ITGB2, SECTM1, ADAMDEC1, MX1, PPFIBP2,
PHLDA2, RETN, NCF2, CCL8, SYTL3, KRT6A, C3AR1, HLX, TNFSF10, LCE3B, LCE3C, CXCL1, TMEM273, PTGIR, CCL4, CFP, FLVCR2, ARHGDIB, CLEC10A, KCNJ15, CD200R1L, LCP2, MLC1, HCK, CRCT1,
LSP1, LILRA4, CD300E, CRTAM, CCL28, SEZ6L, CLEC4E, GLIPR2, KRT6C, NRARP, PRDM1, SPRR3, LCE3A, LST1, CST7, NRGN, TNFSF14, PPP1R18, PRDM8, LDLRAD4, GPR132, PIK3R6, FCGR2B, KRT13, SLC37A2,
HSPB3, MLPH, KCNN4, CAMP, DHRS3, MPO, ZNF467, MS4A6A, VNN1, CCR2, TNFRSF18, LILRB2, FAM237B, CCL4L1, CFD, RAB7B, FCGR3B, PLAUR, CD300LB, ADGRG6, LCE3D, TREML1, SPIB, AHNAK, TASL,
RNASE6, CD180, CCL3, CXCL2, SLC17A3, TXLNB, GP9, ENHO, LAIR1, PTAFR, SLC6A12, THBD, PSMA8, FCER1G, SAMD14, PIK3AP1, RGS16, TMEM171, CCL7, TMIE, FOXG1, HCST, CEACAM3, LPAR5, CPVL,
EGLN3, TOR4A, RTN1, MSR1, CCR1, TLR1, NFKBIZ, SLC11A1, GADD45B, IL4I1, CCL20, NCF1, ATF3, CD207, LCN2, SLA, HLA-DMB, POU2F2, S100Z, MMP9, GLT1D1, SIGLEC16, ALOX5AP, PIK3CG, MYO1F,
TREM1, HLA-DQA2

Gene list: PMC6591892-12958 2019 489 MOESM4 ESM.xlsx-GnsvsCtrl DEG up-Table S3 Details Of Genes Up-Regulated In The Gns Group Compared With The Control Group
Study: PMC6591892
